Organism: Homo sapiens
Source: miEAA, NPInter mature

microRNAs (2):
hsa-miR-3064-3p hsa-miR-6504-3p

microRNA set: CCDC28B
